Disease: pachyonychia congenita
Species: Homo sapiens
Database: Rat Genome Database disease ontology annotations
Description: A syndrome that is characterized by hypertrophic nails and hyperkeratosis of the hands and feet and has material basis in gene mutations that result in changes in keratin.
Identifier: DOID:0050449
Synonyms: congenital pachyonychia; congenital pachyonychias; pachyonychia congenita syndrome; PC-K6A
Parent terms: is a autosomal dominant disease; is a ectodermal dysplasia; is a nail disease
Child terms with annotated genes: steatocystoma multiplex (1); Pachyonychia Congenita 3 (1); Pachyonychia Congenita 2 (1); Pachyonychia Congenita 4 (1); Pachyonychia Congenita 1 (1)
Evidence codes: EXP inferred from experiment; IAGP association of genotype and phenotype; ISS sequence or structural similarity

Genes annotated directly (4):
- KRT16 (keratin 16): EXP from CTD; ISS from MouseDO
- KRT17 (keratin 17): EXP from CTD
- KRT6A (keratin 6A): EXP from CTD; IAGP from ClinVar; IAGP from ClinVar PMID:25741868
- KRT6B (keratin 6B): EXP from CTD
